# positive regulation of extracellular matrix assembly

Organism: Mus musculus
Source: Gene Ontology annotations
Aspect: biological process
Evidence codes: IDA direct assay; IEA electronic annotation; IMP mutant phenotype; ISO sequence orthology

Any process that activates or increases the frequency, rate or extent of extracellular matrix assembly.

Genes annotated directly (11):
- Ndrg4 (N-myc downstream regulated gene 4): involved in, IMP (occurs in epicardium) PMID:24048452
- Sox9 (SRY (sex determining region Y)-box 9): acts upstream of or within, IMP (occurs in mesenchymal stem cell; occurs in ureteral mesenchyme; positively regulates extracellular matrix assembly) PMID:20881014
- Tgfbr1 (transforming growth factor, beta receptor I): acts upstream of, ISO
- Agt (angiotensinogen): acts upstream of, ISO
- Mad2l2 (MAD2 mitotic arrest deficient-like 2): involved in, ISO
- Smad4 (SMAD family member 4): involved in, IEA; ISO
- Smad3 (SMAD family member 3): acts upstream of, ISO | involved in, IEA; ISO
- Emilin1 (elastin microfibril interfacer 1): involved in, IMP (occurs in aortic valve leaflet; part of aortic valve morphogenesis) PMID:25056700
- Tgfb1 (transforming growth factor, beta 1): acts upstream of, IDA (occurs in lung) PMID:24279830
- Rgcc (regulator of cell cycle): involved in, IEA; ISO
- Popdc1 (popeye domain cAMP effector 1): involved in, IMP (occurs in epicardium) PMID:24048452

Identifier: GO:1901203
Synonyms: up regulation of extracellular matrix assembly; up-regulation of extracellular matrix assembly; upregulation of extracellular matrix assembly
Parent terms: is a positive regulation of cellular component biogenesis; is a regulation of extracellular matrix assembly; is a positive regulation of extracellular matrix organization
Regulates: positively regulates extracellular matrix assembly
